Organism: Gallus gallus
Source: Gene Ontology annotations
Aspect: biological process
Evidence codes: IEA electronic annotation

Genes annotated directly (3):
- ATF2 (activating transcription factor 2): involved in, IEA
- JUN (Jun proto-oncogene, AP-1 transcription factor subunit): involved in, IEA
- MAPK13 (mitogen-activated protein kinase 13): involved in, IEA

GO term: cellular response to anisomycin
Any process that results in a change in state or activity of a cell (in terms of movement, secretion, enzyme production, gene expression, etc.) as a result of an anisomycin stimulus.
Identifier: GO:0072740
Parent terms: is a response to anisomycin
